Phenotype: Chordee
Species: Homo sapiens
Database: Human Phenotype Ontology gene annotations
Description: A congenital anomaly of the penis characterized by ventral (i.e., downward), lateral, or ventrolateral curvature of the shaft and glans penis of more than 30 degrees.
Identifier: HP:0000041
Parent terms: is a Angulation of penis

Genes with this phenotype in their diseases (24):
- KDM1A (lysine demethylase 1A): palatal anomalies-widely spaced teeth-facial dysmorphism-developmental delay syndrome (OMIM:616728, 1/3); Palatal anomalies-widely spaced teeth-facial dysmorphism-developmental delay syndrome (ORPHA:477993, occasional)
- COX7B (cytochrome c oxidase subunit 7B): linear skin defects with multiple congenital anomalies 1 (OMIM:309801)
- PSMD12 (proteasome 26S subunit, non-ATPase 12): Stankiewicz-Isidor syndrome (OMIM:617516, 1/4)
- RERE (arginine-glutamic acid dipeptide repeats): neurodevelopmental disorder with or without anomalies of the brain, eye, or heart (OMIM:616975, 1/1)
- HCCS (holocytochrome c synthase): linear skin defects with multiple congenital anomalies 1 (OMIM:309801)
- PTDSS1 (phosphatidylserine synthase 1): Lenz-Majewski hyperostotic dwarfism (OMIM:151050)
- ZMYM2 (zinc finger MYM-type containing 2): neurodevelopmental-craniofacial syndrome with variable renal and cardiac abnormalities (OMIM:619522, 1/19)
- BBS2 (Bardet-Biedl syndrome 2): Bardet-Biedl syndrome 2 (OMIM:615981, 1/2)
- CARS1 (cysteinyl-tRNA synthetase 1): microcephaly, developmental delay, and brittle hair syndrome (OMIM:618891)
- HOXA13 (homeobox A13): hand-foot-genital syndrome (OMIM:140000)
- PPP1R12A (protein phosphatase 1 regulatory subunit 12A): genitourinary and/or brain malformation syndrome (OMIM:618820, 2/4)
- MAP3K1 (mitogen-activated protein kinase kinase kinase 1): 46,XY sex reversal 6 (OMIM:613762)
- CDC42BPB (CDC42 binding protein kinase beta): Chilton-Okur-Chung neurodevelopmental syndrome (OMIM:619841, 1/12)
- DOT1L (DOT1 like histone lysine methyltransferase): Nil-Deshwar neurodevelopmental syndrome (OMIM:621265, 1/5)
- MYH3 (myosin heavy chain 3): Freeman-Sheldon syndrome (OMIM:193700, 1/1)
- DYRK1A (dual specificity tyrosine phosphorylation regulated kinase 1A): DYRK1A-related intellectual disability syndrome due to 21q22.13q22.2 microdeletion (ORPHA:268261, occasional)
- EIF4A2 (eukaryotic translation initiation factor 4A2): neurodevelopmental disorder with hypotonia and speech delay, with or without seizures (OMIM:620455, 1/1)
- POR (cytochrome p450 oxidoreductase): Antley-Bixler syndrome with genital anomalies and disordered steroidogenesis (OMIM:201750)
- NDUFB11 (NADH:ubiquinone oxidoreductase subunit B11): linear skin defects with multiple congenital anomalies 1 (OMIM:309801)
- FGFR1 (fibroblast growth factor receptor 1): osteoglophonic dysplasia (OMIM:166250)
- ZEB2 (zinc finger E-box binding homeobox 2): Mowat-Wilson syndrome due to monosomy 2q22 (ORPHA:261537, very rare); Mowat-Wilson syndrome due to a ZEB2 point mutation (ORPHA:261552, very rare)
- SRY (sex determining region Y): 45,X/46,XY mixed gonadal dysgenesis (ORPHA:1772, occasional)
- ZNF699 (zinc finger protein 699): DEGCAGS syndrome (OMIM:619488, 1/13)
- FRYL (FRY like transcription coactivator): Pan-Chung-Bellen syndrome (OMIM:621049, 1/1)
